# Peptide Catabolic Process (GO:0043171)

Organism: Homo sapiens
Source: Enrichr library GO Biological Process 2026
Set type: genes annotated to a Gene Ontology biological process
Resource: http://www.geneontology.org/

Genes (17):
- CPQ (carboxypeptidase Q)
- TPP1 (tripeptidyl peptidase 1)
- ACE (angiotensin I converting enzyme)
- NPEPPS (aminopeptidase puromycin sensitive)
- LVRN (laeverin)
- IDE (insulin degrading enzyme)
- ADAMTS13 (ADAM metallopeptidase with thrombospondin type 1 motif 13)
- TRHDE (thyrotropin releasing hormone degrading enzyme)
- NAALADL1 (N-acetylated alpha-linked acidic dipeptidase like 1)
- LTA4H (leukotriene A4 hydrolase)
- ERAP1 (endoplasmic reticulum aminopeptidase 1)
- CPA4 (carboxypeptidase A4)
- ANPEP (alanyl aminopeptidase, membrane)
- LNPEP (leucyl and cystinyl aminopeptidase)
- ERAP2 (endoplasmic reticulum aminopeptidase 2)
- ENPEP (glutamyl aminopeptidase)
- CTSH (cathepsin H)
